organism UV hypersensitive
Caenorhabditis elegans, WormBase phenotype annotations

Organisms respond to UV at a lower dose or a shorter exposure compared to control animals.

Identifier: WBPhenotype:0000275
Parent terms: is a organism UV response variant

Genes whose perturbation gives this phenotype (47):
- rad-23 (UV excision repair protein RAD23): (allele) WBPaper00036260
- tre-1 (Trehalase): (allele) WB:WBVar00250655
- rad-7: (allele) WBPaper00000565
- ercc-1 (ERCC1-like central domain-containing protein): (allele) WBPaper00036260
- csa-1 (WD_REPEATS_REGION domain-containing protein): (allele) WBPaper00046135
- hda-3 (Histone deacetylase): (RNAi) WBPaper00036260
- ZK355.8 (Lipoprotein): (RNAi) WBPaper00041717
- snfc-5 (SWI/SNF Subunit INI1 DNA binding domain-containing protein): (RNAi) WBPaper00036260
- rad-4: (allele) WBPaper00000565
- pcn-1 (Proliferating cell nuclear antigen): (allele) WBPaper00057236
- dvc-1 (DNA-dependent metalloprotease dvc-1): (allele) WBPaper00041617
- daf-16 (Forkhead box protein O): (RNAi) WBPaper00027157
- gcn-2 (Eukaryotic translation initiation factor 2-alpha kinase gcn-2): (allele) WBPaper00042422
- umps-1 (Orotidine 5'-phosphate decarboxylase): (allele) WBPaper00000565
- xpg-1 (XPG (Xeroderma Pigmentosum group G) DNA repair gene homolog): (allele) WBPaper00036260; (allele) WB:WBVar00250655
- csb-1 (DNA repair and recombination protein RAD54-like): (allele) WBPaper00036260
- smk-1 (Serine/threonine-protein phosphatase 4 regulatory subunit 3-like central domain-containing protein): (allele) WBPaper00000565; (RNAi) WBPaper00027157
- mks-6 (C2 domain-containing protein): (allele) WBPaper00031296
- elof-1 (Transcription elongation factor 1 homolog): (allele) WBPaper00061904
- xpf-1 (DNA repair endonuclease XPF): (allele) WBPaper00060873; (RNAi) WBPaper00024359
- Y60C6A.2 (Venom protein): (RNAi) WBPaper00041717
- swsn-1 (SANT domain-containing protein;SWI/SNF complex subunit SMARCC2;SWIRM-assoc_1 domain-containing protein): (allele) WBPaper00036260
- clk-2 (Telomere length regulation protein clk-2): (allele) WBPaper00000565
- rbbp-5 (Retinoblastoma-binding protein homolog 5): (allele) WBPaper00060474
- ogt-1 (UDP-N-acetylglucosamine--peptide N-acetylglucosaminyltransferase;protein O-GlcNAc transferase): (allele) WBPaper00036090
- lem-3 (Ankyrin repeat and LEM domain-containing protein 1 homolog): (allele) WBPaper00000565
- uvs-1 (UV-stimulated scaffold protein A homolog): (allele) WBPaper00049412
- gtf-2H5 (General transcription and DNA repair factor IIH subunit TFB5): (allele) WBPaper00062203
- swsn-7 (ARID domain-containing protein;SWI/SNF chromatin remodeling complex subunit swsn-7): (RNAi) WBPaper00036260
- ash-2 (B30.2/SPRY domain-containing protein;Set1/Ash2 histone methyltransferase complex subunit ash-2): (allele) WBPaper00060474
- rad-9: (allele) WBPaper00000565
- scl-1 (SCP domain-containing protein): (RNAi) WBPaper00005759
- rev-1 (DNA repair protein REV1): (allele) WBPaper00051192
- isw-1 (Chromatin-remodeling complex ATPase chain isw-1): (RNAi) WBPaper00036260
- xpc-1 (XPC (Xeroderma Pigmentosum group C) DNA repair gene homolog): (allele) WBPaper00036260
- anr-7 (ncRNA): (allele) WBPaper00041617
- F35E12.2 (CUB-like domain-containing protein;CUB_2 domain-containing protein): (RNAi) WBPaper00041717
- polh-1 (DNA polymerase eta): (allele) WBPaper00051192; (RNAi) WBPaper00027188; (RNAi) WBPaper00031633
- xpa-1 (XPA C-terminal domain-containing protein): (allele) WBPaper00031296; (RNAi) WBPaper00005436
- wdr-5.1 (WD repeat-containing protein wdr-5.1): (allele) WBPaper00060474
- rad-8 (Reticulon-4-interacting protein 1, mitochondrial): (allele) WBPaper00000565
- rev-3 (DNA polymerase): (allele) WBPaper00051192
- swsn-4 (SWI/SNF chromatin remodeling complex core catalytic subunit swsn-4): (RNAi) WBPaper00036260
- pbrm-1 (Bromo domain-containing protein;HMG box domain-containing protein): (RNAi) WBPaper00036260
- glp-1 (glp-1/Notch intracellular domain): (allele) WBPaper00035429
- hda-2 (Putative histone deacetylase 2): (RNAi) WBPaper00036260
- polq-1 (DNA polymerase theta): (allele) WBPaper00051192
